Organism: Homo sapiens
Source: GenCC gene-disease validity submissions

Genes (1):
- ATP2C1 (ATPase secretory pathway Ca2+ transporting 1): definitive (autosomal dominant, Ambry Genetics); strong (autosomal dominant, Genomics England PanelApp); strong (autosomal dominant, Labcorp Genetics (formerly Invitae)) PMID:10615129 PMID:10767338; supportive (autosomal dominant, Orphanet) PMID:10615129; 2 more

Disease: Hailey-Hailey disease
Identifier: MONDO:0008218
